# Absence of secondary sex characteristics

Organism: Homo sapiens
Source: Enrichr library DisGeNET
Set type: genes associated with a disease
Resource: https://www.disgenet.org

Genes (27):
CYP17A1, KISS1, SPRY4, FGFR1, CYP11A1, ESR1, FGF8, DUSP6, CYB5A, NSMF, HSD3B2, LEPR, SRY, TACR3, GNRHR, CHD7, LEP, ANOS1, TAC3, KISS1R, POR, HS6ST1, FGF17, WDR11, PROK2,
GNRH1, PROKR2
